Organism: Mus musculus
Source: Enrichr library MGI Mammalian Phenotype 2017
Set type: genes associated with a phenotype

Genes (49):
- Akap9 (A kinase anchor protein 9)
- Asz1 (ankyrin repeat, SAM and basic leucine zipper domain containing 1)
- Atm (ataxia telangiectasia mutated)
- Bglap (bone gamma carboxyglutamate protein)
- Brdt (bromodomain, testis-specific)
- CCDC169-SOHLH2
- Ccnb1ip1 (cyclin B1 interacting protein 1)
- Cep63 (centrosomal protein 63)
- Clcn2 (chloride channel, voltage-sensitive 2)
- Dazap1 (DAZ associated protein 1)
- Ddx4 (DEAD box helicase 4)
- Dhh (desert hedgehog)
- Dmc1 (DNA meiotic recombinase 1)
- Dmrtc2 (doublesex and mab-3 related transcription factor like family C2)
- Dnaja1 (DnaJ heat shock protein family (Hsp40) member A1)
- Ehd1 (EH-domain containing 1)
- Etv5 (ets variant 5)
- Fancd2 (Fanconi anemia, complementation group D2)
- Fkbp6 (FK506 binding protein 6)
- Gja1 (gap junction protein, alpha 1)
- Gmcl1 (germ cell-less, spermatogenesis associated 1)
- Gnrhr (gonadotropin releasing hormone receptor)
- Hspa4 (heat shock protein family A (Hsp70) member 4)
- Limk2 (LIM domain kinase 2)
- Lpin1 (lipin 1)
- Mael (maelstrom spermatogenic transposon silencer)
- Map2 (microtubule-associated protein 2)
- Mov10l1 (Mov10 like RISC complex RNA helicase 1)
- Mybl1 (Myb proto-oncogene like 1)
- Pafah1b2 (platelet-activating factor acetylhydrolase, isoform 1b, subunit 2)
- Piwil2 (piwi-like RNA-mediated gene silencing 2)
- Piwil4 (piwi-like RNA-mediated gene silencing 4)
- Plekha1 (pleckstrin homology domain containing A1)
- Psme4 (proteasome (prosome, macropain) activator subunit 4)
- Rad51c (RAD51 paralog C)
- Ranbp9 (RAN binding protein 9)
- Rnf8 (ring finger protein 8)
- Sgpl1 (sphingosine phosphate lyase 1)
- Sirt1 (sirtuin 1)
- Slc25a31 (solute carrier family 25 (mitochondrial carrier; adenine nucleotide translocator), member 31)
- Sun1 (Sad1 and UNC84 domain containing 1)
- Sycp3 (synaptonemal complex protein 3)
- TAZ
- Tdrd1 (tudor domain containing 1)
- Tdrd5 (tudor domain containing 5)
- Tdrd9 (tudor domain containing 9)
- Tex14 (testis expressed gene 14 intercellular bridge forming factor)
- Ube2b (ubiquitin-conjugating enzyme E2B)
- Usp1 (ubiquitin specific peptidase 1)

Gene set: MP:0006379 abnormal spermatocyte morphology
